GO term: cellular response to glucose starvation
Species: Gallus gallus
Database: Gene Ontology annotations
Description: Any process that results in a change in state or activity of a cell (in terms of movement, secretion, enzyme production, gene expression, etc.) as a result of deprivation of glucose.
Identifier: GO:0042149
Parent terms: is a cellular response to starvation
Aspect: biological process
Evidence codes: IBA biological aspect of ancestor; IDA direct assay; IEA electronic annotation; ISS sequence or structural similarity

Genes annotated directly (5):
- KPTN (kaptin, actin binding protein): involved in, ISS; IEA
- NUAK2 (NUAK family kinase 2): involved in, IBA; IEA
- PCK1 (phosphoenolpyruvate carboxykinase 1): involved in, IDA PMID:2918403
- PRKAG1 (protein kinase AMP-activated non-catalytic subunit gamma 1): involved in, IBA
- PRKAG2 (protein kinase AMP-activated non-catalytic subunit gamma 2): involved in, IBA

Genes annotated directly: involved in, IEA (26):
PRKAA2, SESN1, A0A8V0YNK0, STK11, ZC3H12A, TBL2, BHLHA15, PIK3R4, SIRT1, NFE2L2, BECN1, PLIN2, KICS2, ITFG2, SZT2, SESN3, HSPA5, ASNS, YWHAZ, SESN2, ATF4, AXIN1, ATG14, MYBBP1A, YWHAG,
EIF2AK3
